Organism: Homo sapiens
Source: Enrichr library lncHUB lncRNA Co-Expression
Set type: genes whose expression correlates most with the named gene across public RNA-seq samples
Resource: https://amp.pharm.mssm.edu/lnchub/

Genes (100):
ABCA6, ABCG5, ABCG8, ADH1A, ADH4, ADH6, AGMO, AGXT, AKR1C4, ALB, AMBP, AMDHD1, ANG, ANGPTL3, APOA5, APOC1, APOC3, APOC4, APOH, AQP9, ARID3C, ASPDH, C4BPB, C8A, C8B,
CA5A, CCL16, CDO1, CFHR2, CLDN14, CPB2, CPN2, CYP2C9, CYP4F2, CYP8B1, DCXR, F11, F12, F13B, F2, FTCD, FUOM, GAMT, GCDH, GCKR, GLS2, GLYCTK, GNMT, GPT, GRHPR,
HAAO, HAO1, HJV, HORMAD2, HPD, HPR, HPX, HSD11B1, HSD17B6, IL27, ITIH1, ITIH4, KLF15, KLKB1, KNG1, MASP2, MAT1A, MLXIPL, MST1, MTTP, NAGS, NR1I3, NUDT7, OTC, PCK2,
PCYT2, PFKFB1, PIPOX, PLG, PON1, PROC, PXMP2, RBP4, RDH16, RIDA, RTP3, SARDH, SERPINA10, SERPINA4, SERPINC1, SERPIND1, SLC10A1, SLC27A5, SLC2A2, SLC38A3, SLC38A4, SPRYD4, TLCD4, UGT2B10, UPB1

Set: DCXR-DT
